# hsa-miR-4323

Organism: Homo sapiens
Source: Harmonizome dataset TargetScan Predicted Conserved microRNA Targets
Set type: microRNA
Association: target gene-microRNA associations predicted using conserved miRNA seed sequences
Measurement: association by computational motif search

Genes (171):
PDLIM3, AFF4, YWHAZ, RPS6KA4, PIP4K2B, CAMK2G, MATN1, C1QL4, GNAI3, ZNF740, FAM81A, EPCIP, SMC1A, PPM1A, ETV7, GINS1, PRICKLE1, NR2C2, BCL2L2, SRCIN1, NKX2-8, ELOA, ATF7, CTSC, COL4A3,
MED29, AFF1, TRABD2B, CPSF6, KDM6B, KBTBD4, RORB, IQSEC2, PHC2, FBXO45, PPP5C, SNX13, H3-3B, NAA15, PGP, SIN3B, DIAPH1, PER1, KRT4, VSX2, ATP2C1, RNF220, MFHAS1, RAPGEF2, ZNF212,
FNDC5, LARGE2, PSD, HDGF, SERF2, ZNF706, DHDDS, KCNH1, FCHSD1, WFDC3, TMEM151B, NAB2, ZMAT3, FBLN2, AHCY, DYNLT4, BPHL, RIMS2, CCDC170, PIM1, PI4KB, MAP4, SRC, CYTH2, ADAM11,
ACADSB, CCDC32, QTRT2, HIPK2, FOXO4, SNN, BYSL, PJA2, BRSK1, SMG5, SELENOV, SDC3, WWOX, EEF1AKMT3, NOVA2, RNF121, PPP1R9B, EIF4G1, PTP4A1, PPM1E, KMT2D, RIMS1, DUSP9, NSUN4, HMGA1,
ATXN7L3, NAV1, CDK9, DCAF8, SF3B3, SOCS7, MIDEAS, DAGLA, SPTB, SLC2A1, MEIS1, GDPD5, MOSMO, PTPN7, SV2A, MGA, RBFOX2, MGAT3, CAMSAP3, RIMS3, LPP, TM9SF4, ABL2, EPB41L1, NRGN,
RAB5B, ELF3, SLC25A22, ELAVL3, TMEM184B, SCN4B, HNRNPUL2, LIMD2, KIAA0930, GIT1, UBALD1, ZFP91, TNRC6B, LSAMP, CDC25A, GRIN2D, VSTM2L, CENPB, KDM5C, CNR1, NKD1, POU2AF1, MAGIX, MED1, NDOR1,
ARK2C, MKNK1, OTUD7B, HIF3A, MMP14, DLG2, FAM53C, ITPKC, NOTCH3, ST8SIA3, TCF7, TNNI1, RBM14, KLF6, RRP15, WIPF2, RTL10, DVL3, FMNL3, SRRM4, SARM1

Link: http://www.targetscan.org/cgi-bin/targetscan/vert_70/targetscan.cgi?mirg=hsa-miR-4323
